# G24084IV

Organism: Homo sapiens
Source: Harmonizome dataset GlyGen Glycosylated Proteins
Set type: glycan
Association: protein-ligand (chemical) associations curated from protein association studies
Measurement: association by literature curation

Genes (10):
- PIGR (polymeric immunoglobulin receptor)
- LAMP1 (lysosome associated membrane protein 1)
- F3 (coagulation factor III, tissue factor)
- CFH (complement factor H)
- DCN (decorin)
- F2 (coagulation factor II, thrombin)
- GALNT3 (polypeptide N-acetylgalactosaminyltransferase 3)
- GLG1 (golgi glycoprotein 1)
- EPCAM (epithelial cell adhesion molecule)
- NRG1 (neuregulin 1)

Link: https://glygen.org/glycan/G24084IV
